visceral epithelium of mature renal corpuscle
Mus musculus, Alliance of Genome Resources curated wild-type expression

Identifier: EMAPA:28254
Parent terms: is a metanephros visceral epithelium; part of glomerular tuft
Aspect: anatomical structure

Genes expressed here (78):
- App (amyloid beta precursor protein): (TS26, RNA in situ)
- Nes (nestin): (TS28, RNA in situ); (TS26, RNA in situ)
- Adcy1 (adenylate cyclase 1): (TS26, RNA in situ)
- Cd55b (CD55 molecule, decay accelerating factor for complement B): (TS26, RNA in situ)
- Gsx1 (GS homeobox 1): (TS27, RNA in situ)
- Kank1 (KN motif and ankyrin repeat domains 1): (TS28, RNA in situ); (TS26, RNA in situ)
- Plekha5 (pleckstrin homology domain containing A5): (TS26, RNA in situ); (TS28, RNA in situ)
- Csnk1a1 (casein kinase 1, alpha 1): (TS26, RNA in situ); (TS28, RNA in situ)
- Nphs1 (nephrosis 1, nephrin): (TS26, RNA in situ); (TS28, RNA in situ); 1 more
- Itga3 (integrin alpha 3): (TS26, RNA in situ); (TS28, RNA in situ)
- Gstm2 (glutathione S-transferase, mu 2): (TS28, RNA in situ)
- Mpp3 (membrane protein, palmitoylated 3 (MAGUK p55 subfamily member 3)): (TS28, RNA in situ); (TS26, RNA in situ)
- Tjp1 (tight junction protein 1): (TS28, RNA in situ); (TS26, RNA in situ)
- Loxl2 (lysyl oxidase-like 2): (TS28, RNA in situ)
- Mtcl1 (microtubule crosslinking factor 1): (TS28, RNA in situ); (TS26, RNA in situ)
- Trp53bp2 (transformation related protein 53 binding protein 2): (TS28, RNA in situ); (TS26, RNA in situ)
- Efnb1 (ephrin B1): (TS26, RNA in situ); (TS28, RNA in situ)
- Chrnb2 (cholinergic receptor nicotinic beta 2 subunit): (TS26, RNA in situ); (TS28, RNA in situ)
- Eci2 (enoyl-Coenzyme A delta isomerase 2): (TS26, RNA in situ)
- Foxc2 (forkhead box C2): (TS26, RNA in situ) PMID:16498405
- Cdkn1c (cyclin dependent kinase inhibitor 1C): (TS28, RNA in situ); (TS26, RNA in situ)
- Limk1 (LIM domain kinase 1): (TS26, immunohistochemistry) PMID:21167960
- Cd2ap (CD2-associated protein): (TS26, RNA in situ)
- Nphs2 (nephrosis 2, podocin): (TS28, immunohistochemistry) PMID:23559562; (TS28, RNA in situ); 2 more
- Slc31a2 (solute carrier family 31, member 2): (TS26, RNA in situ)
- Retreg1 (reticulophagy regulator 1): (TS26, RNA in situ)
- Cxcl12 (C-X-C motif chemokine ligand 12): (TS26, RNA in situ)
- Cdc14a (CDC14 cell division cycle 14A): (TS26, RNA in situ)
- Inpp4a (inositol polyphosphate-4-phosphatase, type I): (TS26, RNA in situ)
- Gsn (gelsolin): (TS28, RNA in situ); (TS26, RNA in situ)
- Calm2 (calmodulin 2): (TS26, RNA in situ); (TS28, RNA in situ)
- Gas1 (growth arrest specific 1): (TS26, RNA in situ)
- Clic5 (chloride intracellular channel 5): (TS28, RNA in situ); (TS26, RNA in situ)
- Kremen1 (kringle containing transmembrane protein 1): (TS26, RNA in situ)
- Arl5a (ADP-ribosylation factor-like 5A): (TS26, RNA in situ)
- Rora (RAR-related orphan receptor alpha): (TS26, RNA in situ)
- Ptp4a3 (protein tyrosine phosphatase 4a3): (TS28, RNA in situ)
- Stac2 (SH3 and cysteine rich domain 2): (TS26, RNA in situ)
- Cited2 (Cbp/p300-interacting transactivator, with Glu/Asp-rich carboxy-terminal domain, 2): (TS26, RNA in situ) PMID:16498405
- Trib2 (tribbles pseudokinase 2): (TS26, RNA in situ)
- Amph (amphiphysin): (TS28, RNA in situ)
- Pcdh9 (protocadherin 9): (TS28, immunohistochemistry) PMID:40650197
- Lama5 (laminin, alpha 5): (TS26, RNA in situ)
- Arhgap24 (Rho GTPase activating protein 24): (TS28, RNA in situ); (TS26, RNA in situ)
- Pacsin2 (protein kinase C and casein kinase substrate in neurons 2): (TS28, immunohistochemistry) PMID:23235565
- Wt1 (WT1 transcription factor): (TS28, immunohistochemistry) PMID:26572137; (TS28, immunohistochemistry) PMID:18618131; 6 more
- Lamc1 (laminin, gamma 1): (TS26, RNA in situ)
- Lrrn2 (leucine rich repeat protein 2, neuronal): (TS26, RNA in situ)
- Tle4 (transducin-like enhancer of split 4): (TS26, RNA in situ)
- Abr (active BCR-related gene): (TS26, RNA in situ); (TS28, RNA in situ)
- Tcf21 (transcription factor 21): (TS28, RNA in situ) PMID:9545521; (TS27, RNA in situ)
- Rhpn1 (rhophilin, Rho GTPase binding protein 1): (TS26, RNA in situ) PMID:16498405
- Vegfa (vascular endothelial growth factor A): (TS28, RNA in situ); (TS26, RNA in situ)
- Tsc22d1 (TSC22 domain family, member 1): (TS26, RNA in situ)
- Mapt (microtubule-associated protein tau): (TS28, RNA in situ); (TS26, RNA in situ)
- Fhod1 (formin homology 2 domain containing 1): (TS26, RNA in situ); (TS28, RNA in situ)
- Mafb (MAF bZIP transcription factor B): (TS27, RNA in situ)
- Cdh4 (cadherin 4): (TS27, RNA in situ)
- Vim (vimentin): (TS28, RNA in situ)
- Podxl (podocalyxin-like): (TS26, RNA in situ); (TS26, RNA in situ) PMID:16498405; 1 more
- Terf2 (telomeric repeat binding factor 2): (TS27, immunohistochemistry) PMID:28437249; (TS28, immunohistochemistry) PMID:28437249
- Tmod3 (tropomodulin 3): (TS28, RNA in situ); (TS26, RNA in situ)
- Slc17a3 (solute carrier family 17 (sodium phosphate), member 3): (TS28, RNA in situ)
- Parva (parvin, alpha): (TS28, RNA in situ)
- Sema3g (sema domain, immunoglobulin domain (Ig), short basic domain, secreted, (semaphorin) 3G): (TS26, RNA in situ) PMID:16498405
- Optn (optineurin): (TS26, RNA in situ); (TS28, RNA in situ)
- Foxd1 (forkhead box D1): (TS27, RNA in situ)
- Synpo (synaptopodin): (TS28, RNA in situ)
- P3h2 (prolyl 3-hydroxylase 2): (TS26, RNA in situ)
- H2-T11-ps (histocompatibility 2, T region locus 11, pseudogene): (TS25, RNA in situ)
- Krt7 (keratin 7): (TS26, RNA in situ)
- Fgfbp1 (fibroblast growth factor binding protein 1): (TS28, RNA in situ)
- Dcdc2a (doublecortin domain containing 2a): (TS26, RNA in situ); (TS28, RNA in situ)
- Eda2r (ectodysplasin A2 receptor): (TS28, immunohistochemistry) PMID:40650197
- Plat (plasminogen activator, tissue): (TS26, RNA in situ); (TS28, RNA in situ)
- Pi15 (peptidase inhibitor 15): (TS26, RNA in situ) PMID:16498405
- Npy (neuropeptide Y): (TS27, RNA in situ)
- Cpt1c (carnitine palmitoyltransferase 1c): (TS28, RNA in situ); (TS26, RNA in situ)
